Set: U937
Species: Homo sapiens
Database: Harmonizome dataset DepMap CRISPR Gene Dependency
Link: https://depmap.org/portal/cell_line/ACH-000406
Set type: cell line
Association: gene-cell line associations by sensitivity of cell line to gene knockdown
Measurement: relative cell proliferation

Genes (327):
MCEMP1, IL2RG, SH2B1, PYCR2, JAK3, REEP4, HOXA13, KDM6A, ECHS1, GAB3, PIK3R5, LDLRAP1, GFI1, SHMT2, MTHFD2, SLC25A36, TMEM161B, NBEAL2, SPI1, C6orf136, ARHGAP45, ATP6V0A2, FBXL5, ATF7IP, PIK3CG,
CEBPA, SMARCD2, USP14, IPMK, PLAGL2, COQ10B, USP22, MCAT, ALAD, MTERF4, NCLN, EEF1E1, WDR62, SLC5A3, ALAS1, MALSU1, EMC8, BCL2A1, WSB1, CCDC47, MTR, WDR20, FLI1, SLC38A1, LRP8,
HMBS, TROAP, SUCLG1, GLS, MTHFD1L, LDLR, CCNF, FNIP2, SLC25A22, DLGAP5, DYNC1LI1, E2F4, GNG5, TSC22D4, AAAS, COQ3, SMARCC1, MMACHC, MECR, PIK3CD, LIG3, SPRR4, PGP, SPANXB1, DMAC1,
EXOC6, GALE, NDUFAF6, MPHOSPH6, TMEM53, IRF2BP2, CLN6, UROS, YBEY, PDSS2, SLC44A4, TMEM161A, CBLN4, IWS1, DAZAP1, MFSD6, LAMA5, ACSL1, BOLA3, TRMU, FBXL15, AKT1, GTSE1, RNASEH1, COQ7,
FZR1, SLC25A32, LIPT2, LARGE1, SUPT7L, ACAD9, RBM6, TLE3, UBE2A, EMC6, MYB, TDP2, SOS1, ITPK1, SEMA4G, HLA-G, MDH2, HLA-A, FOXRED1, KDM5C, TMEM147, DYRK1A, JADE3, HNRNPF, SLC25A51,
RPUSD3, AZIN1, MTG1, COQ5, EPC2, PPIG, OR2T27, RAB5IF, SUPT20H, NR2C2, AK2, PPCDC, NEUROG1, LYL1, NDUFB2, GRSF1, IKZF1, MBNL1, ABCD4, MBLAC1, FDX1, CERS1, CLPX, GPS2, LUC7L2,
DDX19A, NDUFA10, ARID1A, FBXO7, NDUFV2, CCND3, FADS6, PCM1, ZFP36L2, NFU1, SERF2, CPOX, GATC, SMAD9, MTRFR, STK11, COX16, NDUFS3, GPRIN2, IBA57, SLC20A1, GOT2, TMEM208, PDSS1, HSPG2,
HK2, DDI2, CFAP77, PLCB1, METTL5, NME6, ZEB2, COX18, LY6G6C, SLC7A1, PFKFB3, YIPF5, HIGD2A, SRRD, AQP5, ATP1B3, FBLN7, USP17L13, GNB1, GON4L, PPP4R3B, PTCH2, TIMMDC1, FAM86B2, MTCH2,
IER3IP1, PRSS16, PPIAL4G, NDUFC1, GCSH, MGAT5B, MMGT1, SDHA, SLC30A9, RIF1, KIF19, FLNC, POC1A, ZNF438, RUNDC3A, PACS2, ACACA, APOM, YME1L1, PABIR1, MICOS13, GTF3C6, SNRPA, KIFBP, LOXL4,
CNOT4, NDUFAF2, VAX2, NDUFB5, ANKRD11, FTO, MRPS18C, NDUFA7, SLC1A4, NDUFS7, MAF1, CBFB, VPS29, FSD1, WNT6, MRM2, MAP3K20, FASN, NDUFA5, ADAM21, LIG1, TRUB2, PDK3, NDUFAF4, COX10,
NGRN, MCCD1, POLG, SIGLEC7, HEATR3, TADA1, NDUFV1, TMEM11, CDCA3, SLC52A2, GRM4, MRPL40, CHCHD3, GADD45GIP1, SCO2, PBRM1, RBM20, MIPEP, DAPK3, TNN, APTX, NOA1, DDX28, PBX2, SLC16A3,
HECW2, CEP43, KDSR, FOXK1, DHX30, ADRA2A, TSFM, TRIT1, ISYNA1, NDUFB11, CNOT2, COA6, PTP4A2, MRPL46, MRPL42, HNRNPD, MRPL48, MS4A3, SCO1, PRKRIP1, MSH3, PRR3, KGD4, SMARCD1, NDUFAF3,
UQCR10, HNRNPA2B1, MPST, CDSN, H2BC17, TOMM70, KNTC1, HARS2, DHODH, OR4D11, TM2D3, PGM3, DOT1L, ECSIT, GATB, SLC38A2, DHX40, POLG2, SLC7A5, TAF5L, SCAMP2, MRPL22, CAMLG, MAPKAP1, MVB12A,
PROC, SIGLEC11
